Organism: Homo sapiens
Source: ChEA3 tissue library, hematopoietic
Content: genes co-expressed with the factor in samples of this tissue

Co-expressed genes (300):
AC067940.1, AC140725.7, OR4A46P, CTB-118P15.3, THAP12P6, RP11-67H24.1, YY1P2, OR52M2P, MTND3P10, RP13-977E11.1, HMGN2P22, EIF2AP4, RPL7AP7, FABP5P6, ZNF736P6Y, CNOT4P1, ZNF391, AC003045.1, GTF2F2P2, CFHR2, KLK9, RHOQ, KRT25, PSORS1C2, RPL30P9,
FEM1AP2, RPL23AP76, RP11-529J17.1, RP11-529G21.3, HMGN1P30, PELI2, RP11-90K18.1, RP11-448N11.1, HCFC2P1, CDH22, TRIM43B, TAF9B, CYP51A1P2, SLBP, TXNDC8, RP11-539D10.1, BUB3P1, BOLA3P4, TPT1P13, DNAJA1P4, POC5, ENTREP1, METTL26, ATG4D, SLC25A41,
TERF1P1, ADCY8, RP11-758G22.2, RBP3, VAV1, RPL23AP77, RP11-433C9.3, RP11-220H4.6, PPIAP33, EEF1A1P33, RP11-333A23.1, TMEM185B, NPM1P45, GAR1, RP11-79P5.3, MTND5P27, RP11-317N8.4, CTC-360J11.5, MAP2K4P1, PCDH19, FA2H, DDX42, HTR3E, AC003006.7, EME1,
ZNF736P1Y, RP4-614C10.3, AC125238.2, MTND5P28, RP11-389O22.5, CIMIP2A, ABC8-43014700C16.1, KRT8P24, KIR3DL2, CDCA4P1, SUB1P3, AC068044.1, XPO1, HSD3B2, MAP3K19, HS3ST5, ACOT12, GHRHR, RMI2, MALSU1, MRPS10, WRAP53, GLP2R, MAFK, GMPS,
VARS2, TMEM178A, YIPF1, AC006195.2, LANCL1, PRKAR1B, HMGA1P7, RPL21P112, WEE1, AC084219.2, OR1H1P, RHOQP2, RP11-335E14.1, RP11-263K19.8, AC012501.3, RP11-429O2.1, RPS15P5, HMGXB3, SLC39A11, SUB1P1, RP11-158L12.2, RP11-568J23.1, RPSAP32, AL031664.1, RPS7P8,
JPH3, BNIP3P42, CORT, MYH7, SEH1L, SRSF9P1, RP11-78H18.2, RANBP10, RPL23P11, TBCAP3, CDC42P5, RHOQP3, ENSA, MRPS10P1, ACTA1, CTC-340A15.1, SEMA4G, HSP90AB6P, GALNT8, RPL12P2, MBD4, PPP1R36, CTD-2275D10.2, ZC3H11A, AC019206.1,
RPL21P71, SMARCC1, BMAL1, ARF1, RP11-346C16.4, RPL12P6, LGALS17A, RP3-399J4.2, BNIP3P13, DDX54, OAS1, RP1-13D10.3, ACTG1P15, OR2L13, MRPS33P2, INMT-MINDY4, ZBTB22, LEMD2, TEDC1, RP11-54I5.1, OXR1, XBP1, PRP4K, DNAAF8, CTB-1048E9.7,
TNFSF18, BANF1P4, ZMAT5, CTD-2086L14.1, ARHGEF2, RP11-116B19.2, RP13-638C3.6, BRD7P2, LNPK, LYRM4, RPS14P8, DNAJB1, RP11-585F1.6, GCC2, RP11-113A11.1, HSPD1P9, EXOC3L2, IGHVII-60-1, AC015688.3, SNRPB, RPL21P116, LRRC4B, SLC60A2, CHMP1A, RPL12P10,
AMD1P1, ABCA4, PCDH12, RPS4XP14, KNL1, TRAPPC1, GPR156, TRPC1, RPL17P25, AC074019.2, CDC5L, RP11-490H24.5, ZNF730, ATXN7L1, VWDE, RP11-321A17.3, RP11-563H6.1, EMG1, RP11-74E24.2, MTCO2P2, TRIM17, CIB3, BNIP3P16, NDUFA6, PYDC1,
BCL11A, MFSD2B, PIK3C2G, UCK1, ZBTB11, FAM86B3P, CH17-39B16.2, EEF1A1P28, CFAP263, VPS29, CFAP97, PHACTR2P1, RP11-403D15.1, ANKRD30B, UBE2K, PRDM10, TMEM86B, ZNF502, PTPRH, HMGN2P20, NAPSA, AC007237.2, PCNPP2, HINT2, RPL12P33,
METTL18, YEATS2, SMC2, RPL23AP82, OVOL2, ZNF962P, CYP1A1, DHRS4, BCL2L2-PABPN1, TADA1, RP11-561B11.1, RP11-824M15.3, NDUFA5P3, RP11-613M10.9, TM4SF19-DYNLT2B, RRH, NDUFAF5, COP1, RP11-101P17.15, RP11-44N17.1, ENTREP3, MCRIP2P1, RPL12P4, GOLIM4, FMOD,
ACTBP11, RP2, TOR2A, MGAT4EP, KRCC1, CLGN, RP11-188C12.2, TMEM273, SLC10A1, PLIN1, MAPK11, PABPC1P5, NOLC1, SYNM, TPT1P7, DNAAF19, ARL11, CLUHP10, ZSWIM6, USP29, C6orf62, AC009414.1, SMC1A, RPS15AP12, SMTNL1

Transcription factor: ZKSCAN2 (zinc finger with KRAB and SCAN domains 2)
